Organism: Mus musculus
Source: Alliance of Genome Resources disease annotations
Evidence codes: IEA electronic annotation

Associated genes (1):
- Lhx4 (LIM homeobox protein 4): implicated via orthology, IEA based on lhx4 (Dre)

Further genes annotated to more specific terms (8):
Lhx3, Otx2, Pou1f1, Prop1, Rnpc3, Robo1, Sox1, Sox3

Disease: combined pituitary hormone deficiency
A hypopituitarism characterized by deficiency in growth hormone and at least one other pituitary hormone.
Identifier: DOID:9410
Synonyms: panhypopituitarism; Simmond's disease; Simmonds' disease
Parent terms: is a hypopituitarism
Child terms with annotated genes: combined or isolated pituitary growth hormone deficiency 7 (1); combined pituitary hormone deficiency 4 (1); combined or isolated pituitary hormone deficiency 8 (1); combined or isolated pituitary hormone deficiency 1 (1); combined pituitary hormone deficiency 2 (1); combined pituitary hormone deficiency 3 (1); combined pituitary hormone deficiency 6 (1); X-linked panhypopituitarism (2)
